mir-2366
Sus scrofa, miEAA, miRBase Family precursor

microRNAs (2):
- ssc-mir-2366-1
- ssc-mir-2366-2
